# vacuolar transmembrane transport (GO:0034486)

Organism: Homo sapiens
Source: miEAA, GO Annotations indirect mature

microRNAs (16):
- hsa-miR-144-3p
- hsa-miR-27a-3p
- hsa-miR-224-5p
- hsa-miR-216a-3p
- hsa-miR-410-3p
- hsa-miR-215-5p
- hsa-miR-6796-3p
- hsa-miR-27b-3p
- hsa-miR-99b-3p
- hsa-miR-99a-3p
- hsa-miR-124-3p
- hsa-miR-6826-5p
- hsa-miR-192-5p
- hsa-miR-3681-3p
- hsa-miR-335-5p
- hsa-miR-128-3p
